Organism: Schizosaccharomyces pombe
Source: Gene Ontology annotations
Aspect: biological process
Evidence codes: IC inferred by curator

Genes annotated directly (1):
- alt1 (alanine aminotransferase Alt1): involved in, IC

GO term: L-alanine biosynthetic process
The chemical reactions and pathways resulting in the formation of L-alanine, the L-enantiomer of 2-aminopropanoic acid, i.e. (2S)-2-aminopropanoic acid.
Identifier: GO:0042852
Synonyms: L-alanine anabolism; L-alanine biosynthesis; L-alanine formation; L-alanine synthesis
Parent terms: is a alanine biosynthetic process; is a pyruvate family amino acid biosynthetic process
